Organism: Homo sapiens
Source: Gene Ontology annotations
Aspect: biological process
Evidence codes: IEA electronic annotation

Genes annotated directly (1):
- SHOC2 (SHOC2 leucine rich repeat scaffold protein): involved in, IEA

Further genes annotated to more specific terms (23):
A1BG, CSF2RA, CSH1, CSH2, CSHL1, GH1, GH2, GHR, IGF1, JAK1, JAK2, JAK3, LYN, PIK3R1, PTK2, PTPN1, PXN, SOCS2, STAT3, STAT5A, STAT5B, STAT6, TYK2

GO term: cellular response to growth hormone stimulus
Any process that results in a change in state or activity of a cell (in terms of movement, secretion, enzyme production, gene expression, etc.) as a result of a growth hormone stimulus. Growth hormone is a peptide hormone that binds to the growth hormone receptor and stimulates growth.
Identifier: GO:0071378
Parent terms: is a response to growth hormone; is a cellular response to peptide hormone stimulus
Child terms with annotated genes: growth hormone receptor signaling pathway (23)
